MP:0000405 abnormal auchene hair morphology
Mus musculus, Enrichr library MGI Mammalian Phenotype 2017

Set type: genes associated with a phenotype

Genes (9):
- Pkp3 (plakophilin 3)
- Ahr (aryl-hydrocarbon receptor)
- Fgf5 (fibroblast growth factor 5)
- Cdkn1a (cyclin dependent kinase inhibitor 1A)
- Runx3 (runt related transcription factor 3)
- Fgf20 (fibroblast growth factor 20)
- Sox2 (SRY (sex determining region Y)-box 2)
- Nsdhl (NAD(P) dependent steroid dehydrogenase-like)
- Edar (ectodysplasin-A receptor)
